GO term: regulation of CD8-positive, alpha-beta T cell proliferation
Species: Mus musculus
Database: Gene Ontology annotations
Description: Any process that modulates the frequency, rate or extent of CD8-positive, alpha-beta T cell proliferation.
Identifier: GO:2000564
Parent terms: is a regulation of alpha-beta T cell proliferation; is a regulation of CD8-positive, alpha-beta T cell activation
Regulates: regulates CD8-positive, alpha-beta T cell proliferation
Child terms with annotated genes: negative regulation of CD8-positive, alpha-beta T cell proliferation (2); positive regulation of CD8-positive, alpha-beta T cell proliferation (3)
Aspect: biological process
Evidence codes: IMP mutant phenotype

Genes annotated directly (3):
- Irf1 (interferon regulatory factor 1): involved in, IMP PMID:21909274
- Sh3rf1 (SH3 domain containing ring finger 1): involved in, IMP PMID:23963642
- Mapk8ip1 (mitogen-activated protein kinase 8 interacting protein 1): involved in, IMP PMID:23963642

Further genes annotated to more specific terms (5):
- Slc4a2 (solute carrier family 4 (anion exchanger), member 2)
- Cd244a (CD244 molecule A)
- Vsir (V-set immunoregulatory receptor)
- Xcl1 (chemokine (C motif) ligand 1)
- Ptpn22 (protein tyrosine phosphatase, non-receptor type 22 (lymphoid))
